Gene list: PMC11637729-BJH-205-2450-s001.docx-1-FOXN1_FOXN1
Species: Homo sapiens
Database: Harmonizome dataset Rummagene Transcription Factor Associations 2026
Study: PMC11637729
Set type: transcription factor
Association: gene-transcription factor associations from automated text-mining of biomedical literature
Measurement: association by text-mining

Genes (45):
IL12B, G6PC3, IKZF1, IL17F, HSPA1L, GIMAP6, IL10RA, FPR1, GATA2, HPS5, IL10RB, IL17RC, HELLS, HPS1, HPS6, IL17RA, IFNAR1, IL17A, IKBKB, HAVCR2, IFIH1, ICOS, ICOSLG, HYOU1, IKBKG,
GINS1, IFNGR1, GUCY2C, HMOX1, HPS4, IGLL1, FOXP3, IL12RB1, HS3ST6, IFNG, IFNAR2, HPS3, IFNGR2, HAX1, GFI1, G6PD, IL10, FYB1, IL12RB2, CHD7
